DACH1 (dachshund family transcription factor 1)
Homo sapiens, ChEA3 tissue library, fibroblast

Content: genes co-expressed with the factor in samples of this tissue

Co-expressed genes (300):
AMOT, E2F6P4, IRS4, REEP1, SLAIN1, RP6-24A23.6, AMBN, RADX, POU4F1, CA2, CD207, BARHL2, CDX2, SNAP91, PDX1, ZBBX, RHOXF1P3, EN2, HMX1, PRDM13, HEY1, HOXD13, DADB-110M10.7, XXBAC-BPG32J3.19, RPS2,
ABCD2, LBX1, NKX2-4, RAB3A, RP11-345F18.1, CLEC4F, CSPG5, ESX1, NUP62CL, DLG2, NKX2-5, EMID1, SPINK2, HS6ST3, HAPLN2, DIPK1B, FBXL21P, HS6ST2, ATP6V0E2, KCNJ4, MNX1, MGAT3, GALNT13, PODXL2, THSD7A,
ANO5, GRIA4, RAPGEF4, HOXB9, SHISA8, ASXL3, DUSP15, KCNC1, SCN2A, PHYHIPL, ZNF768, ATP6V1G2, ONECUT2, ENHO, BEX2, PCDH20, CYFIP2, CDK5R2, SMIM45, SNAP25, ADGRB3, CCDC181, ZNF711, GBX1, UBB,
ZNF24, CNTN1, TIMM17B, PLPPR1, RHOXF1P1, SPDYC, TMEM100, PLEKHB1, ITM2A, IGLVIVOR22-1, FOXC1, MAP7D2, OLIG1, CSRNP3, PNMA8A, RRAGD, CA8, DPYSL5, RIMBP2, SOX4, OGDHL, COX6A1, HPCAL4, FOXN4, GPC5,
TRIM9, ATRNL1, DOCK3, BRINP3, TTBK1, CYP4F32P, RNF138, GRIA2, NOL4, RP11-446H18.1, NCAM2, NAP1L2, GPRIN3, BEX5, SPOCK3, RPS4X, KIF5C, MORN5, ZSWIM5, PRRT4, SYP, ZNF703, CAMK4, CKB, PKIA,
CCSER1, OSTN, CDC7, GPR27, MGAT4C, ATP2B2, DUSP26, HLF, RPRD1A, FOXO6, RBBP4, OLFM3, TSLP, FAM234B, ZCCHC12, MAGEB18, IGF1, MTCL3, ATP8A1, ENPP5, NCAM1, SUSD4, ZNF385D, OR7K1P, RBM11,
FBXO21, CKMT1B, RP11-744K17.3, CELF3, PARP1, COL25A1, SPAG6, PPFIA2, PCSK1N, CXXC4, EFNA3, FOXK1, DLX2, LRP1B, XPR1, SLC4A10, PCLO, HELT, NUP133, SOX5, DLX1, RARB, GRM5, RP11-767L7.2, GABRD,
CPE, STAC2, STMN4, LONRF2, ASTN1, RMND5A, LRRC4C, SYT1, KHDRBS2, SLC23A2, DUSP8, ATP5PF, RERGL, DIS3, ZNF512, BCOR, NRXN1, VWA5B2, DMRTA2, SLCO6A1, MYH15, DCLK1, RP11-21G15.1, SRRM3, CPNE4,
ASPNAT, BCAS2, TRAV19, GFRA3, FAM171A2, CBX6, PITX1, ZDHHC11B, GSTM3P1, GLA, BRSK2, FLT4, HMGCS2, LDHAL6EP, CDS1, PAX2, RHOXF1, HOOK1, DUSP9, CNTN5, GOLGA2P7, PLS3, CHD5, PPM1L, FOXRED2,
ADGRB2, ANKRD46, GNG2, R3HDM2P1, SLC7A14, BACH2, NDUFA5, SLITRK3, ATG4D, HMGN1, HOXA1, CEP85L, HID1, PABPC1P7, PAX6, SH2B2, SF3B6, RP11-527L4.9, NHLH2, SCAMP5, CKMT1A, ATP5F1B, THAP5, PCDH15, SFMBT2,
LONRF3, MYT1L, CNTFR, HOMER2, TRAV8-2, CLCN4, ALDH5A1, MAPK8IP2, SOWAHA, TUBBP5, KIF1A, BEGAIN, PTH, FAM199X, GPC3, GLO1, HIGD1A, SEPTIN3, BMP7, CYP39A1, DMRT3, CBY2, KRTAP5-1, KLHL14, RNF157,
ATP5PO, RP11-337A23.5, SRP9, SLC35F1, BRINP1, TPD52L1, ACSL3, BCL2L1, RALGPS1, ISOC1, SCML1, HDHD3, MAP3K10, FAM13C, TSC22D3, NCOA1, RUFY3, IGLV1-41, NBEA, SPINK13, RPS6P21, SELENOWP1, NCF1B, GDF11, TRIL
